# Hypergammaglobulinemia

Organism: Mus musculus
Source: Rat Genome Database disease ontology annotations
Evidence codes: IMP mutant phenotype; ISO sequence orthology

An excess of GAMMA-GLOBULINS in the serum due to chronic infections or PARAPROTEINEMIAS.

Genes annotated directly (4):
- B2m (beta-2 microglobulin): ISO from CTD PMID:21793797
- Aicda (activation-induced cytidine deaminase): ISO PMID:15372234; ISO PMID:17553565 | onset, ISO PMID:11112359 | susceptibility, ISO PMID:11007475
- Tlr9 (toll-like receptor 9): IMP PMID:23467932
- Cd40 (CD40 antigen): ISO PMID:11675497

Further genes annotated to more specific terms (11):
- Crp (C-reactive protein, pentraxin-related)
- Ctla4 (cytotoxic T-lymphocyte-associated protein 4)
- Hmgcr (3-hydroxy-3-methylglutaryl-Coenzyme A reductase)
- Il1a (interleukin 1 alpha)
- Il1rn (interleukin 1 receptor antagonist)
- Mmab (methylmalonic aciduria (cobalamin deficiency) cblB type homolog (human))
- Mvk (mevalonate kinase)
- Myd88 (myeloid differentiation primary response gene 88)
- Nefh (neurofilament, heavy polypeptide)
- Tnf (tumor necrosis factor)
- Ung (uracil DNA glycosylase)

Identifier: DOID:9005358
Synonyms: Hypergammaglobulinemia; Hypergammaglobulinemias; Hyperimmunoglobulinemia; Hyperimmunoglobulinemias
Parent terms: is a blood protein disease; is a Signs and Symptoms; is a Immunoproliferative Disorders
Child terms with annotated genes: mevalonic aciduria (5); immunodeficiency with hyper-IgM type 2 (1); immunodeficiency with hyper IgM type 5 (1); monoclonal gammopathy of uncertain significance (5)
